Organism: Homo sapiens
Source: Enrichr library ARCHS4 TFs Coexp
Set type: genes whose expression correlates most with the named gene across public RNA-seq samples
Resource: http://amp.pharm.mssm.edu/archs4

Genes (299):
ABCA5, ABCC8, AC002429.5, AC010240.2, ACOXL, ACVR1C, ADRB1, AEBP2, AKAIN1, ALOX12P2, AP002884.2, APOLD1, ARC, ARFGEF3, ARHGAP1, ARX, BHLHE41, BMP5, BRCC3P1, BTG2, C11orf71, C1QTNF9, C2CD4A, C2CD4B, C2orf92,
CACNB2, CACUL1, CADPS, CALHM1, CARMIL1, CBX6, CC2D2A, CD46, CD99, CDC42BPA, CEP126, CEP15, CFC1, CFC1B, CHGB, CHMP1B, CIROZ, CMTM8, CNTN4, CPE, CPEB4, CPNE8, CRYBA2, CRYZ, CSNK1A1,
CTB-51E13.1, CXXC4, CYP4V2, CYSTM1, DAAM1, DACH1, DDIT3, DEPP1, DEUP1, DIO2, DNAJC12, DNAJC3, DUSP10, DYNLT3, DZIP3, EDN3, EGR2, EGR3, EGR4, ELAPOR1, ELL2, ENPP2, EPM2AIP1, ERLN, ERO1B,
ETFRF1, ETNK1, FAM171B, FAM76A, FAP, FAR2P2, FBXO48, FFAR1, FNIP1, FOS, FOSB, FOXL2NB, FXYD2, FXYD6-FXYD2, FYB2, G6PC2, GAD2, GAS2, GC, GCG, GCH1, GIPR, GLS, GLYATL1P2, GPR119,
GPR158, GPRASP3, GRIA3, GSTO2, H3-3B, HCFC2, HEPACAM2, HMGCLL1, IAPP, IL22, ING3, INO80D, INS, INS-IGF2, INSR, IRF2BP2, ISL1, JKAMP, JUN, KAT6B, KCNA5, KCNC4, KCNH6, KCNK16, KCNK3,
KCNMB2, LCLAT1, LIMCH1, LIN7C, LMBRD1, LRRC4C, MAGI2, MAPK1IP1L, MARCKS, MBOAT4, MCOLN3, MEIS1, MEIS2, METTL25B, MIA2, MIDEAS, MIER1, MOB1B, MORF4L1, MRLN, MTMR7, MTSS1, N4BP2L2, NAA20, NCOA7,
NEUROD1, NIFKP8, NKX2-2, NOL4, NPAS4, NR4A1, NR4A2, NT5DC3, NYAP2, OCLN, OTUD6A, PALS2, PAM, PAPSS2, PARM1, PAX6, PCDH15, PCF11, PCSK2, PDCD4, PDS5B, PDXDC2P, PEMT, PER2, PER3,
PFKFB2, PHKG1, PLCH1, PLCXD3, PLEKHH2, PNPO, PON2, PON3, PPP1CB, PPY, PPY2P, PRELID3B, PRXL2C, PTEN, PTGR2, PTPRN, PTPRN2, QPCT, R3HDM2, RAB21, RAB33B, RAB3B, RAD52, RAI2, REEP3,
REV3L, RFX6, RGPD5, RGPD6, RIN2, RNASEK, RP1-179N16.3, RP1-37M3.8, RP11-16E23.4, RP11-33B1.1, RP11-385J1.3, RP11-460G11.2, RP11-492D6.3, RP11-5A11.1, RP11-99A14.1, RP4-635E18.9, RP4-800M22.4, RPS3AP35, RRAGD, SAMD5, SAR1B, SCG2, SCG3, SCGB2A1, SCGN,
SCYL2, SEC11C, SEC22B, SEMA5A, SETBP1, SEZ6L, SGCE, SHISAL2B, SIGLEC11, SLC30A4, SLC30A8, SLC35F1, SLC41A2, SLC7A8, SMARCA1, SNX14, SPCS1, SRSF6, SSR1, SSR4, STRN3, STXBP4, SUGT1, SYNGR4, SYNJ2BP,
SYT17, TENM4, TENT5A, TGIF2P1, THAP5, THUMPD1, TLK1, TM4SF4, TMED4, TMED6, TMED8, TMEM116, TMEM17, TMEM176B, TMEM196, TMEM209, TMEM213, TMEM236, TMEM263, TMEM59, TMEM61, TOB1, TOR1AIP2, TOX3, TRA2A,
TSPYL1, TSPYL5, TTC39A, TTR, TVP23B, UBE4A, UCN3, USH1C, VWA7, WNT4, WSB2, XRRA1, XX-CR54.1, ZDHHC13, ZDHHC2, ZFP36, ZFP36L1, ZNF331, ZNF451, ZNF568, ZNF695, ZNF7, ZNF835, ZNF875

Gene set: EGR1 human tf ARCHS4 coexpression
